Organism: Bos taurus
Source: Gene Ontology annotations
Aspect: biological process
Evidence codes: IBA biological aspect of ancestor; IEA electronic annotation; ISS sequence or structural similarity

Genes annotated directly (8):
- EFCAB9 (EF-hand calcium binding domain 9): involved in, IBA; IEA
- ROPN1 (rhophilin associated tail protein 1): involved in, IBA; ISS
- LOC100299268 (seminal plasma protein A3): involved in, IEA; IBA
- ROPN1L (rhophilin associated tail protein 1 like): involved in, IBA; ISS
- BSP3: involved in, IEA; IBA
- BSP1: involved in, IEA; IBA
- CATSPERD: involved in, ISS; IBA
- CFTR (CF transmembrane conductance regulator): involved in, ISS

Genes annotated directly: involved in, IEA (6):
- CABYR (calcium binding tyrosine phosphorylation regulated)
- CATSPERZ (catsper channel auxiliary subunit zeta)
- PCSK4 (proprotein convertase subtilisin/kexin type 4)
- PRKACA (protein kinase cAMP-activated catalytic subunit alpha)
- SLC26A3 (solute carrier family 26 member 3)
- ZMYND12 (zinc finger MYND-type containing 12)

Genes annotated directly: involved in, IBA (9):
- ABHD2 (abhydrolase domain containing 2, acylglycerol lipase)
- BSP5
- CATSPER2
- CATSPER3
- CATSPER4
- CATSPERB
- CATSPERE (catsper channel auxiliary subunit epsilon)
- ELSPBP1
- F1MJB9

Further genes annotated to more specific terms (2):
IQCF1, DEFB1

GO term: sperm capacitation
A process required for sperm to reach fertilization competence. Sperm undergo an incompletely understood series of morphological and molecular maturational processes, termed capacitation, involving, among other processes, protein tyrosine phosphorylation and increased intracellular calcium.
Identifier: GO:0048240
Parent terms: is a developmental process involved in reproduction; is a cellular process involved in reproduction in multicellular organism; is a cell maturation; part of spermatid development
Child terms with annotated genes: positive regulation of flagellated sperm motility involved in capacitation (2)
